GO term: tRNA adenosine(64)-2'-O-ribosylphosphate transferase activity
Species: Candida albicans SC5314
Database: Gene Ontology annotations
Description: Catalysis of the transfer of a phosphoribosyl group from 5'-phosphoribosyl-1'-pyrophosphate to position 64 of initiator tRNA.
Identifier: GO:0043399
Synonyms: initiator tRNA phosphoribosyl-transferase activity; tRNA A64-2'-O-ribosylphosphate transferase activity
Parent terms: is a pentosyltransferase activity; is a catalytic activity, acting on a tRNA
Aspect: molecular function
Evidence codes: IEA electronic annotation

Genes annotated directly (1):
- RIT1 (tRNA A64-2'-O-ribosylphosphate transferase): enables, IEA
